Organism: Mus musculus
Source: miEAA, miRBase Seed family mature

microRNAs (1):
- mmu-miR-615-5p

microRNA set: GGGGUCC
